Gene set: ATP binding (GO:0005524)
Species: Drosophila melanogaster
Database: FlyEnrichr library GO Molecular Function 2018
Set type: genes annotated to a Gene Ontology molecular function

Genes (39):
- awd (abnormal wing discs)
- Blm (Bloom syndrome helicase)
- CG9961 (uncharacterized protein)
- ck (crinkled)
- ClpX (Caseinolytic protease chaperone subunit)
- CysRS (Cysteinyl-tRNA synthetase)
- CysRS-m (Cysteinyl-tRNA synthetase, mitochondrial)
- Dark (Death-associated APAF1-related killer)
- didum (dilute class unconventional myosin)
- Drak (Death-associated protein kinase related)
- Dyrk2 (Dual-specificity tyrosine phosphorylation-regulated kinase 2)
- Gprk1 (G protein-coupled receptor kinase 1)
- Haspin (haspin)
- Hsc70-1 (Heat shock protein 70 cognate 1)
- Hsc70-2 (Heat shock protein 70 cognate 2)
- Hsc70-3 (Heat shock protein 70 cognate 3)
- Hsc70-4 (Heat shock protein 70 cognate 4)
- Hsc70-5 (Heat shock protein 70 cognate 5)
- Hsp68 (Heat shock protein 68)
- Hsp70Aa (Heat shock protein 70 Aa)
- Hsp70Ab (Heat shock protein 70 Ab)
- Hsp70Ba (Heat shock protein 70 Ba)
- Hsp70Bb (Heat shock protein 70 Bb)
- Hsp70Bbb (Heat shock protein 70 Bbb)
- Hsp70Bc (Heat shock protein 70 Bc)
- Iswi (Imitation SWI)
- l(1)G0196 (lethal (1) G0196)
- mbt (mushroom bodies tiny)
- Msh6 (Msh6)
- Pgk (Phosphoglycerate kinase)
- pix (pixie)
- r (rudimentary)
- RecQ4 (RecQ4 helicase)
- Rtel1 (Regulator of telomere elongation helicase 1)
- SerRS (Seryl-tRNA synthetase)
- spel1 (spellchecker1)
- Sps2 (Selenophosphate synthetase 2)
- Torsin (torsin)
- trc (tricornered)
